Paroxysmal ventricular fibrillation
Homo sapiens, Enrichr library Rare Diseases AutoRIF ARCHS4 Predictions

Set type: genes associated with a disease
Resource: https://amp.pharm.mssm.edu/geneshot/

Genes (200):
SLC41A1, NRAP, COX6A2, MYOZ2, SGCA, SYNPO, DUSP13B, SH3BGR, MYOM3, TRIM63, CAND2, RPL7P3, POPDC1, FILIP1, KBTBD12, XIRP2, SPEG, AMPD1, SRPK3, HSPB8, HSPB2-C11orf52, CORO6, TXLNB, MYH2, SRL,
SMTNL2, CKMT2, FYCO1, CFL2, ATP2A1, STAC3, PGAM2, KCNJ12, CASQ2, CASQ1, PROB1, TMOD4, TCAP, PDLIM3, SYPL2, ALPK3, FHOD3, HJV, HSPB6, MYL3, ITGA7, SNTA1, PRKAA2, TRDN, MLIP,
MYADML2, CTNNA3, HRC, LRRC14B, SYNM, MYBPC3, CMYA5, SGCG, CACNA1S, RPL3L, ACO2, KIF1C, SPHKAP, MFN2, ASB15, PDLIM5, SHISA4, JPH2, LRRC39, MYOM2, POPDC2, SMPX, FABP3, GPD1L, ADCY5,
LMOD2, MYL1, SMCO1, SMTNL1, ACTN2, PPP1R3A, TNNC2, CAVIN4, SMYD1, PPP1R12B, NDUFS1, ZBTB47, SCN5A, SLC25A12, RYR1, PLPP7, TNNI3, ADSS1, UNC45B, TPM2, MYBPC1, SORBS1, LRRC2, CACNG1, ANKRD2,
TNNT3, SVIL, RYR2, DHRS7C, TMEM38A, MYLK2, TMOD1, CSRP3, FHL1, LDHD, KLHL41, CLIC5, HSPB7, MYZAP, LDB3, FITM1, COX7A1, ENO3, PPP1R3C, USP13, MYPN, SLC4A3, TNNI1, MYO18A, TECRL,
NEBL, NNT, MYH7B, AKAP6, NMRK2, NEB, PDE4DIP, PACSIN3, ASB11, TNNI2, SLN, NT5C1A, ANKRD23, ACTA1, MYBPC2, FBP2, FBXO40, TTN, SORBS2, CH17-472G23.4, PLN, ATP2A2, TNNT1, TRIM54, S100A1,
OGDH, CKM, PYGM, PPDPFL, APOBEC2, NPY6RP, OBSCN, STYXL2, PEBP4, MYO18B, MYOZ1, ASB10, KLHL31, SLC25A4, PTP4A3, ASB2, AC013461.1, RP11-766F14.2, MAP4, SYNPO2L, AGL, C10orf71, DES, COQ8A, KLHL40,
HHATL, SEMA6C, MYOM1, CA3, DCAF6, ART3, MYH7, ADPRHL1, HSPB3, MYF6, CAP2, DMD, MYL2, MB, MYOT, PFKM, PERM1, SCN4A, KLHL38, ABRA, XIRP1, RBM24, UBR3, TNNC1, TACC2
